# dihydrolipoyl dehydrogenase (NADH) activity

Organism: Homo sapiens
Source: Gene Ontology annotations
Aspect: molecular function
Evidence codes: EXP inferred from experiment; IBA biological aspect of ancestor; IDA direct assay; IEA electronic annotation; IMP mutant phenotype; NAS non-traceable author statement; TAS traceable author statement

Catalysis of the reaction: N(6)-[(R)-dihydrolipoyl]-L-lysyl-[protein] + NAD+ = N(6)-[(R)-lipoyl]-L-lysyl-[protein] + NADH + H+.

Genes annotated directly (1):
- DLD (dihydrolipoamide dehydrogenase): enables, IMP PMID:15712224; IDA PMID:16442803; EXP PMID:16770810; EXP PMID:17404228; 6 more

Complexes and other annotated entities (2):
- Mitochondrial 2-oxoglutarate dehydrogenase complex: enables, NAS PMID:36854377
- Mitochondrial pyruvate dehydrogenase complex, somatic variant: enables, IDA PMID:24534072

Identifier: GO:0004148
Parent terms: is a oxidoreductase activity, acting on a sulfur group of donors, NAD(P) as acceptor
